# erythropoietin-mediated signaling pathway

Organism: Homo sapiens
Source: miEAA, miRPathDB GO Biological process mature

microRNAs (1):
- hsa-miR-125b-5p
